Organism: Homo sapiens
Source: Harmonizome dataset HPO Gene-Disease Associations
Set type: phenotype
Association: gene-phenotype associations by mapping disease genes to disease phenotypes
Measurement: association by data aggregation

Genes (15):
ATXN2 FGF14 FMR1 FUS GCH1 ITPR1 KCND3 MPZ PARK7 PMP22 POLR3A PRKRA SCARB2 TPP1 VAPB

Gene list: postural tremor
A type of tremors that is triggered by holding a limb in a fixed position. (Human Phenotype Ontology, HP_0002174)
Link: http://compbio.charite.de/hpoweb/showterm?id=HP:0002174
